Set: DG(18:2n6/0:0/18:4n3)
Species: Homo sapiens
Database: Harmonizome dataset HMDB Metabolites of Enzymes
Link: http://www.hmdb.ca/metabolites/HMDB56291
Set type: metabolite
Association: protein-metabolite associations by manual literature curation
Measurement: association by literature curation

Genes (108):
- PRKCA (protein kinase C alpha)
- CHPT1 (choline phosphotransferase 1)
- TRPC3 (transient receptor potential cation channel subfamily C member 3)
- PRKCQ (protein kinase C theta)
- PRKCG (protein kinase C gamma)
- PLPP2 (phospholipid phosphatase 2)
- DGKG (diacylglycerol kinase gamma)
- PRKD2 (protein kinase D2)
- PLCZ1 (phospholipase C zeta 1)
- AGK (acylglycerol kinase)
- ARHGAP45 (Rho GTPase activating protein 45)
- RAF1 (Raf-1 proto-oncogene, serine/threonine kinase)
- UNC13B (unc-13 homolog B)
- PLPP3 (phospholipid phosphatase 3)
- DGAT2 (diacylglycerol O-acyltransferase 2)
- DGKQ (diacylglycerol kinase theta)
- PNLIPRP2 (pancreatic lipase related protein 2 (gene/pseudogene))
- PLCD3 (phospholipase C delta 3)
- PRKCB (protein kinase C beta)
- PLCB2 (phospholipase C beta 2)
- LIPE (lipase E, hormone sensitive type)
- ARHGEF28 (Rho guanine nucleotide exchange factor 28)
- PLCE1 (phospholipase C epsilon 1)
- ARHGEF2 (Rho/Rac guanine nucleotide exchange factor 2)
- PRKCD (protein kinase C delta)
- ROCK1 (Rho associated coiled-coil containing protein kinase 1)
- PLCG1 (phospholipase C gamma 1)
- TNS2 (tensin 2)
- AWAT1 (acyl-CoA wax alcohol acyltransferase 1)
- DGKE (diacylglycerol kinase epsilon)
- PNPLA4 (patatin like domain 4, phospholipase and triacylglycerol lipase)
- PLCB4 (phospholipase C beta 4)
- BRAF (B-Raf proto-oncogene, serine/threonine kinase)
- CEL (carboxyl ester lipase)
- SGMS2 (sphingomyelin synthase 2)
- VAV2 (vav guanine nucleotide exchange factor 2)
- PRKCE (protein kinase C epsilon)
- ARAF (A-Raf proto-oncogene, serine/threonine kinase)
- ROCK2 (Rho associated coiled-coil containing protein kinase 2)
- SLC27A1 (solute carrier family 27 member 1)
- PRKD1 (protein kinase D1)
- SGMS1 (sphingomyelin synthase 1)
- TRPC7 (transient receptor potential cation channel subfamily C member 7)
- DGKI (diacylglycerol kinase iota)
- DGAT1 (diacylglycerol O-acyltransferase 1)
- DGKH (diacylglycerol kinase eta)
- AWAT2 (acyl-CoA wax alcohol acyltransferase 2)
- DAGLB (diacylglycerol lipase beta)
- LPL (lipoprotein lipase)
- MOGAT3 (monoacylglycerol O-acyltransferase 3)
- ARHGAP29 (Rho GTPase activating protein 29)
- CDC42BPA (CDC42 binding protein kinase alpha)
- UNC13C (unc-13 homolog C)
- DGKD (diacylglycerol kinase delta)
- MYO9B (myosin IXB)
- PCYT1A (phosphate cytidylyltransferase 1A, choline)
- PGS1 (phosphatidylglycerophosphate synthase 1)
- PNLIPRP1 (pancreatic lipase related protein 1)
- PLEKHM3 (pleckstrin homology domain containing M3)
- UNC13A (unc-13 homolog A)
- PLCB3 (phospholipase C beta 3)
- DGKB (diacylglycerol kinase beta)
- CIT (citron rho-interacting serine/threonine kinase)
- DEF8 (differentially expressed in FDCP 8 homolog)
- PITPNM1 (phosphatidylinositol transfer protein membrane associated 1)
- CDC42BPB (CDC42 binding protein kinase beta)
- PLEKHM1 (pleckstrin homology and RUN domain containing M1)
- PNLIPRP3 (pancreatic lipase related protein 3)
- RASGRP1 (RAS guanyl releasing protein 1)
- PLCH1 (phospholipase C eta 1)
- DAGLA (diacylglycerol lipase alpha)
- DGAT2L6 (diacylglycerol O-acyltransferase 2 like 6)
- CDC42BPG (CDC42 binding protein kinase gamma)
- MOGAT1 (monoacylglycerol O-acyltransferase 1)
- PNLIP (pancreatic lipase)
- CDS2 (CDP-diacylglycerol synthase 2)
- PRKCH (protein kinase C eta)
- KSR1 (kinase suppressor of ras 1)
- CDIPT (CDP-diacylglycerol--inositol 3-phosphatidyltransferase)
- LIPF (lipase F, gastric type)
- PLPP1 (phospholipid phosphatase 1)
- LIPC (lipase C, hepatic type)
- PRKD3 (protein kinase D3)
- PRKCZ (protein kinase C zeta)
- RAPGEF2 (Rap guanine nucleotide exchange factor 2)
- AKAP13 (A-kinase anchoring protein 13)
- DGKA (diacylglycerol kinase alpha)
- STAC3 (SH3 and cysteine rich domain 3)
- PLCD1 (phospholipase C delta 1)
- GMIP (GEM interacting protein)
- PLCH2 (phospholipase C eta 2)
- CDS1 (CDP-diacylglycerol synthase 1)
- PNPLA3 (patatin like domain 3, 1-acylglycerol-3-phosphate O-acyltransferase)
- RASGRP4 (RAS guanyl releasing protein 4)
- RASGRP2 (RAS guanyl releasing protein 2)
- RASSF1 (Ras association domain family member 1)
- VAV3 (vav guanine nucleotide exchange factor 3)
- KSR2 (kinase suppressor of ras 2)
- LIPG (lipase G, endothelial type)
- PLCD4 (phospholipase C delta 4)
- MOGAT2 (monoacylglycerol O-acyltransferase 2)
- PLCB1 (phospholipase C beta 1)
- PLCG2 (phospholipase C gamma 2)
- TRPC6 (transient receptor potential cation channel subfamily C member 6)
- GAL3ST1 (galactose-3-O-sulfotransferase 1)
- DGKK (diacylglycerol kinase kappa)
- PNPLA2 (patatin like domain 2, triacylglycerol lipase)
- PRKCI (protein kinase C iota)
